Organism: Homo sapiens
Source: Harmonizome dataset GeneRIF Biological Term Annotations
Set type: biological term
Association: gene-biological term associations from literature-supported statements describing functions of genes
Measurement: association by literature curation

Genes (12):
- ITGB3 (integrin subunit beta 3)
- CIB2 (calcium and integrin binding family member 2)
- CIB4 (calcium and integrin binding family member 4)
- FGG (fibrinogen gamma chain)
- CANX (calnexin)
- CIB1 (calcium and integrin binding 1)
- COL17A1 (collagen type XVII alpha 1 chain)
- GP6 (glycoprotein VI platelet)
- ITGA2B (integrin subunit alpha 2b)
- ITGA5 (integrin subunit alpha 5)
- P2RY12 (purinergic receptor P2Y12)
- CIB3 (calcium and integrin binding family member 3)

Gene list: alphaiib
